GO term: MCM core complex
Species: Nakaseomyces glabratus CBS 138
Database: Gene Ontology annotations
Description: A protein complex that contains Mcm4, Mcm6, and Mcm7 proteins, and possesses DNA helicase activity. In the heterohexameric MCM complex, the Mcm4/6/7 proteins form a stable core, and Mcm2, Mcm3, and Mcm5 are more peripherally associated.
Identifier: GO:0097373
Synonyms: MCM4/6/7 complex
Parent terms: is a protein-containing complex
Aspect: cellular component
Evidence codes: IEA electronic annotation

Genes annotated directly (1):
- CAGL0J06424g: part of, IEA
